Gene list: LINC01793
Species: Homo sapiens
Database: Enrichr library lncHUB lncRNA Co-Expression
Set type: genes whose expression correlates most with the named gene across public RNA-seq samples
Resource: https://amp.pharm.mssm.edu/lnchub/

Genes (100):
ADAD1 ALPG BSPH1 CDC25A CENPA COX7B2 CPEB1 DCAF4L2 DCAF8L2 DDX4 DEFB104A DEFB104B DEFB105A DEFB105B DLGAP3 DMRT1 ERVW-1 EZHIP GCNA GP5 GTSF1 HDGFL1 HIC2 IGF2BP1 KHDC3L
LIN28B LRRTM1 LUZP4 MAGEB1 MAGEB2 MAGEC2 MKRN1 MS4A13 MSH2 MSH6 MYBL2 NAA11 NANOS3 NR6A1 OR2T12 OR2T33 OR2T8 OR8A1 PAGE2 PAGE2B PAGE5 PIF1 PIM2 POLR2D PPP4R3C
RBM46 RBMXL2 RBMY1A1 RBMY1B RBMY1D RBMY1E REC8 RFPL4B RHOXF2 RHOXF2B RNF17 RPL10L SALL4 SAP130 SLC9C2 SPATA31D1 SPMIP9 SSX1 SSX2 SSX3 SSX4B SSX7 TBPL2 TCL1B TGIF2
TGIF2LX TIMELESS TP53TG3 TP53TG3B TP53TG3C TP53TG3D TP53TG3E TP53TG3F TPTE TUBA3C VCX VCX2 VCX3A VCX3B VPS33A VRTN WDCP WDHD1 XAGE5 ZNF492 ZNF534 ZNF595 ZNF705D ZNF716 ZNF99
